transketolase or transaldolase activity
Macaca mulatta, Gene Ontology annotations

Catalysis of the transfer of an aldehyde or ketonic group from one compound (donor) to another (acceptor).

Identifier: GO:0016744
Synonyms: transferase activity, transferring aldehyde or ketonic groups
Parent terms: is a transferase activity
Child terms with annotated genes: acetolactate synthase activity (1); transaldolase activity (1); transketolase activity (3)
Aspect: molecular function
Evidence codes: IEA electronic annotation

Genes annotated directly (1):
- TKT (transketolase): enables, IEA

Further genes annotated to more specific terms (4):
HACL2 TALDO1 TKTL1 TKTL2
